# ZNF560 (zinc finger protein 560)

Organism: Homo sapiens
Source: ChEA3 tissue library, lymphatic
Content: genes co-expressed with the factor in samples of this tissue

Co-expressed genes (300):
ALX1, TRNP1, NEFH, IRX5, FN1, VGF, PCDHGA12, SLC20A1, NIBAN2, GCK, ITGA5, RGMB, AOX1, CDKN2A, WNT5A, TWIST1, SERPINE1, FOXL1, PHLDA2, TAF7L, BTG4, CTD-3162L10.5, CPA4, DLX1, COL25A1,
IGFN1, TEX15, PLOD2, FBN2, AC234582.2, NPTX2, RP11-270L13.1, ECM1, CTSB, RP5-1121H13.1, LOXL2, PKD1, PFN2, RTN4RL1, MTND6P3, SHC1, RP11-359E7.3, UCN2, POPDC3, PCDHGC5, SLC6A15, GPC1, TIMP1, LGALS3BP, ELOVL3,
IFI6, YAP1P1, IFNE, DLX2, CCN2, BMP1, FGF5, IFIT1, FOXE3, CLEC11A, SLC45A2, TENT5D, TUBB3, CDKN2B, AC004870.5, NXF3, TFAP2A, ZFR2, ITGA3, ANKRD36P1, HMGA2, CAPN2, GBX1, FOXD1, FZD2,
RP11-501C14.7, MT2A, COL5A2, AC009299.5, MINPP1, TMEM179, CGB8, UCHL1, SATB2, RIN1, KIAA1755, RIGI, AC009237.17, AC009238.7, GPRIN1, CH17-472G23.1, ARL9, CTB-60B18.22, TMEM59L, ARSI, QSOX1, EVC, RP11-1085N6.1, EVA1B, PLIN3,
NRCAM, RAD21L1, IL36R, GPX8, F3, KRTAP2-3, GPR39, CTB-60B18.10, RP11-478C6.5, HOXC8, ISG15, RTN4, EXTL2, LY6E, HSPA8P6, TUSC3, SLC9A1, NBPF4, CHPF, CMPK2, SRPX2, MESP2, MEIS3P1, IGFBP2, SLC16A8,
RP11-79P5.3, HRH1, QPCT, OMP, MEIS3P2, CYTL1, HELZ2, XXBAC-BPG32J3.22, TRAM2, LAMA1, RP11-80H5.5, WLS, AC009133.22, FKBP10, SYDE1, MTCL3, COLGALT1, TMEM158, NRSN2, OAS2, COL1A2, GPR156, GBX2, RP11-989E6.13, GLB1L,
TLR3, IFIT3, CGB7, EN2, OAS3, DCBLD2, RP11-67P15.1, SMIM45, GBA1, CNP, C14orf39, LAMB1, BRME1, ITGB5, DLL3, A4GNT, SPATS2L, FBLL1, FOXL2, GPR62, SNAP25, RPSAP27, PPP1R12BP1, GAPDHP67, KLF17,
NLRP10, MARVELD1, RAB38, MEIOB, CBARP, RP11-529A4.4, MATN3, POPDC1, RP11-566K11.2, RP11-22C8.1, KRT34, KRT8P14, GGTLC4P, GALNT5, UBTD1, CLIC4, IGF2BP1, ANXA2P1, DIRAS3, FKBP14, GAPDHP66, RPS20P24, IKBIP, ARMCX2, PLD3,
RP1-186E20.1, STRA6, BCL2L2-PABPN1, USP18, CLMP, IFNWP19, MX1, RP1-290F12.3, ZNF541, NHLRC1, BIN1, RP11-495P10.9, AC005307.3, OAS1, STX1A, LRRIQ1, IFIT2, COL7A1, NETO2, PLAUR, GSTT2B, BNC1, BTF3P10, PTGES, POGLUT3,
MTND4P6, KRT8P47, ZSWIM2, SLC10A4, NCSTN, LTBP1, PML, SLC1A5, VIM, RP13-395E19.2, IL31RA, ALDH1L2, AC002310.11, DUSP5P1, ZNRF2P1, PCOLCE, GPSM1, CGB1, SPMAP2L, MRC2, SPX, OASL, KRT8P49, SEMA3C, WNT5B,
AC006483.5, NKX2-6, HMGN1P20, NES, TNFRSF12A, CTB-60B18.6, LMNA, RPS3AP40, KLHL35, GANAB, MAGED1, LINC02693, SERPINH1, KRTAP1-5, MX2, APCDD1L, TEAD1, GLIS1, SLC16A3, PPIAP9, BSG, TMEM201, CKAP4, UNC93B2, IFITM9P,
ECE1, MAST2, RPL7P55, PPIAP1, SPRY4, CDC42BPB, COPS8, ARF4, BCL2L13, RP3-403A15.5, RHOBTB3, MMP14, FERD3L, ANKH, CHPF2, PDLIM4, RGS20, TIMP2, GRIN2D, PEG10, CHSY3, LLGL1, RGS17, SNPH, COL1A1
